# Rectum (part 5 of 5)

Organism: Homo sapiens
Source: Enrichr library Jensen TISSUES
Set type: genes or proteins expressed in a tissue or cell type
Resource: http://tissues.jensenlab.org/

Genes, continued:
SNX16, SNX17, SNX18, SNX2, SNX21, SNX22, SNX24, SNX25, SNX27, SNX29, SNX3, SNX30, SNX31, SNX32, SNX33, SNX4, SNX5, SNX6, SNX7, SNX8, SNX9, SOAT1, SOAT2, SOBP, SOCS1,
SOCS2, SOCS3, SOCS4, SOCS5, SOCS6, SOCS7, SOD1, SOD2, SOD3, SOFU1, SON, SORBS1, SORBS2, SORBS3, SORCS1, SORCS3, SORD, SORL1, SORT1, SOS1, SOS2, SOST, SOWAHA, SOWAHB, SOWAHC,
SOX11, SOX12, SOX17, SOX2, SOX30, SOX4, SOX6, SOX7, SOX8, SOX9, SP1, SP100, SP110, SP140, SP2, SP3, SP4, SP6, SP9, SPACA9, SPAG1, SPAG16, SPAG17, SPAG4, SPAG5,
SPAG7, SPAG9, SPANXB1, SPANXC, SPANXD, SPANXN4, SPARC, SPARCL1, SPART, SPAST, SPATA12, SPATA17, SPATA19, SPATA2, SPATA20, SPATA21, SPATA24, SPATA25, SPATA2L, SPATA31D1, SPATA31E1, SPATA31F1, SPATA31G1, SPATA31H1, SPATA31J1,
SPATA32, SPATA33, SPATA45, SPATA6, SPATA6L, SPATA7, SPATA9, SPATC1, SPATC1L, SPATS2, SPATS2L, SPC25, SPCS1, SPCS2, SPCS3, SPDL1, SPDYC, SPDYE1, SPDYE2, SPDYE4, SPECC1, SPECC1L, SPEF1, SPEG, SPEM2,
SPEN, SPG11, SPG21, SPG7, SPHK1, SPHKAP, SPI1, SPIC, SPICE1, SPIDR, SPIN1, SPIN2A, SPIN2B, SPIN4, SPINDOC, SPINK1, SPINK13, SPINK4, SPINK5, SPINK6, SPINK8, SPINK9, SPINT1, SPINT2, SPINT3,
SPIRE1, SPIRE2, SPMAP1, SPMIP10, SPMIP3, SPMIP5, SPMIP7, SPMIP8, SPMIP9, SPNS1, SPNS3, SPOCK1, SPOCK2, SPON2, SPOPL, SPP1, SPPL2A, SPPL3, SPR, SPRED1, SPRING1, SPRY1, SPRY2, SPRY3, SPRY4,
SPRYD3, SPRYD4, SPRYD7, SPSB3, SPTA1, SPTAN1, SPTB, SPTBN1, SPTBN2, SPTBN4, SPTLC1, SPTLC2, SPTLC3, SPTY2D1, SPX, SPZ1, SQLE, SQOR, SQSTM1, SRA1, SRARP, SRBD1, SRC, SRCAP, SRCIN1,
SRD5A1, SRD5A3, SREBF1, SREBF2, SREK1, SRF, SRFBP1, SRGAP2, SRI, SRM, SRMS, SRP14, SRP19, SRP54, SRP68, SRP72, SRP9, SRPK1, SRPK2, SRPK3, SRPRA, SRPRB, SRPX, SRPX2, SRR,
SRRD, SRRM1, SRRM2, SRRM3, SRRM4, SRRM5, SRRT, SRSF1, SRSF10, SRSF11, SRSF12, SRSF2, SRSF3, SRSF4, SRSF5, SRSF6, SRSF7, SRSF9, SRY, SS18, SS18L1, SS18L2, SSB, SSBP1, SSBP2,
SSC4D, SSC5D, SSH1, SSH2, SSH3, SSMEM1, SSPN, SSR1, SSR2, SSR3, SSR4, SSRP1, SST, SSTR1, SSTR2, SSTR3, SSU72, SSUH2, SSX1, SSX2, SSX2B, SSX3, SSX4, SSX5, ST13,
ST14, ST18, ST3GAL1, ST3GAL3, ST3GAL4, ST3GAL5, ST3GAL6, ST6GAL2, ST6GALNAC1, ST6GALNAC4, ST6GALNAC6, ST7, ST7-OT4, ST7L, ST8SIA1, ST8SIA2, ST8SIA4, ST8SIA5, ST8SIA6, STAB1, STAB2, STAC, STAC2, STAG1, STAG2,
STAG3, STAM, STAM2, STAMBP, STAMBPL1, STAP1, STAP2, STAR, STARD10, STARD13, STARD3, STARD3NL, STARD4, STARD5, STARD6, STARD7, STARD8, STARD9, STAT1, STAT2, STAT3, STAT4, STAT5A, STAT5B, STAT6,
STAU1, STAU2, STBD1, STC1, STC2, STEAP2, STEAP3, STEAP4, STEEP1, STIM1, STIM2, STIMATE-MUSTN1, STING1, STIP1, STK10, STK11, STK11IP, STK16, STK17A, STK17B, STK25, STK26, STK3, STK32A, STK32B,
STK32C, STK33, STK35, STK36, STK38, STK38L, STK39, STK4, STKLD1, STMN1, STMN2, STMN4, STN1, STOM, STOML1, STOML2, STOML3, STON1, STON2, STOX1, STOX2, STPG3, STPG4, STRADB, STRAP,
STRBP, STRC, STRIP1, STRN, STRN3, STRN4, STS, STT3A, STT3B, STUB1, STUM, STX10, STX11, STX12, STX16, STX17, STX18, STX19, STX1A, STX1B, STX2, STX3, STX4, STX5, STX6,
STX7, STX8, STXBP1, STXBP2, STXBP3, STXBP4, STXBP5, STXBP6, STYK1, STYX, STYXL1, STYXL2, SUB1, SUCLA2, SUCLG1, SUCLG2, SUCO, SUDS3, SUFU, SUGCT, SUGP1, SUGP2, SUGT1, SULF1, SULF2,
SULT1A1, SULT1A2, SULT1A4, SULT1B1, SULT1C2, SULT1C3, SULT1E1, SULT2A1, SULT2B1, SUMF1, SUMF2, SUMO1, SUMO2, SUMO3, SUMO4, SUN1, SUN2, SUN3, SUN5, SUOX, SUPT16H, SUPT20H, SUPT3H, SUPT4H1, SUPT5H,
SUPT6H, SUPT7L, SUPV3L1, SURF1, SURF2, SURF4, SURF6, SUSD1, SUSD2, SUSD4, SUSD5, SUSD6, SUV39H2, SUZ12, SV2A, SV2B, SV2C, SVBP, SVEP1, SVIL, SVIP, SVOP, SVOPL, SWAP70, SWI5,
SWSAP1, SWT1, SYAP1, SYBU, SYCE1, SYCE1L, SYCE2, SYCE3, SYCP1, SYCP2L, SYDE1, SYDE2, SYF2, SYK, SYMPK, SYN1, SYN3, SYNCRIP, SYNDIG1, SYNDIG1L, SYNE1, SYNE2, SYNE3, SYNGR1, SYNGR2,
SYNGR3, SYNGR4, SYNJ1, SYNJ2, SYNJ2BP, SYNM, SYNPO, SYNPO2, SYNPO2L, SYNRG, SYP, SYPL1, SYPL2, SYT1, SYT10, SYT11, SYT12, SYT13, SYT14, SYT15, SYT16, SYT17, SYT2, SYT4, SYT5,
SYT6, SYT8, SYT9, SYTL1, SYTL2, SYTL3, SYTL4, SYTL5, SYVN1, SZRD1, SZT2, TAAR1, TAAR5, TAB1, TAB2, TAB3, TAC1, TAC3, TACC1, TACC2, TACC3, TACO1, TACR2, TACSTD2, TADA1,
TADA2B, TADA3, TAF1, TAF10, TAF12, TAF13, TAF15, TAF1A, TAF1D, TAF2, TAF4, TAF4B, TAF5, TAF6, TAF6L, TAF7, TAF7L, TAF8, TAF9B, TAFA1, TAFA2, TAFA5, TAFAZZIN, TAGAP, TAGLN,
TAGLN2, TAGLN3, TAL1, TALDO1, TAMALIN, TANC1, TANC2, TANGO2, TANGO6, TANK, TAOK1, TAOK2, TAOK3, TAP1, TAP2, TAPBP, TAPBPL, TAPT1, TARBP1, TARBP2, TARDBP, TARM1, TARS1, TARS2, TARS3,
TAS1R1, TAS2R1, TAS2R39, TAS2R42, TASL, TASOR, TASOR2, TASP1, TATDN1, TATDN2, TATDN3, TAX1BP1, TAX1BP3, TBATA, TBC1D1, TBC1D10A, TBC1D12, TBC1D13, TBC1D14, TBC1D15, TBC1D16, TBC1D17, TBC1D19, TBC1D2, TBC1D20,
TBC1D21, TBC1D22B, TBC1D23, TBC1D24, TBC1D25, TBC1D26, TBC1D2B, TBC1D3, TBC1D30, TBC1D31, TBC1D32, TBC1D3B, TBC1D3C, TBC1D3F, TBC1D3H, TBC1D4, TBC1D5, TBC1D8, TBC1D8B, TBC1D9, TBC1D9B, TBCA, TBCB, TBCC, TBCCD1,
TBCD, TBCE, TBCEL, TBCK, TBK1, TBKBP1, TBL1X, TBL1XR1, TBL1Y, TBL2, TBL3, TBP, TBPL1, TBPL2, TBR1, TBX10, TBX15, TBX18, TBX19, TBX2, TBX20, TBX21, TBX22, TBX3, TBX4,
TBX5, TBXAS1, TC2N, TCAF1, TCAF2, TCAP, TCEA1, TCEA2, TCEA3, TCEAL1, TCEAL2, TCEAL3, TCEAL5, TCEAL6, TCEAL7, TCEAL8, TCEAL9, TCEANC2, TCERG1, TCF12, TCF20, TCF21, TCF23, TCF25, TCF3,
TCF4, TCF7, TCF7L2, TCFL5, TCHH, TCHHL1, TCHP, TCIM, TCIRG1, TCL1A, TCL1B, TCN1, TCOF1, TCP1, TCP10L2, TCP10L3, TCP11L1, TCP11L2, TCTA, TCTN1, TCTN3, TDG, TDO2, TDP2, TDRD1,
TDRD10, TDRD12, TDRD3, TDRD5, TDRD7, TDRD9, TDRKH, TDRP, TEAD1, TEAD2, TEAD3, TEAD4, TEC, TECPR1, TECPR2, TECR, TEDC1, TEDC2, TEF, TEK, TEKT1, TEKT2, TEKT3, TEKT4, TEKTIP1,
TEKTL1, TELO2, TENM1, TENM2, TENM3, TENT4A, TENT4B, TENT5A, TENT5D, TEP1, TERB1, TERB2, TERF2, TERF2IP, TERT, TES, TESC, TESK2, TESMIN, TET1, TET2, TET3, TEX11, TEX13B, TEX14,
TEX15, TEX2, TEX22, TEX26, TEX264, TEX29, TEX35, TEX44, TEX47, TEX55, TEX9, TF, TFAM, TFAP2B, TFAP2D, TFAP4, TFB1M, TFB2M, TFCP2, TFCP2L1, TFDP1, TFDP2, TFE3, TFEC, TFF1,
TFF2, TFF3, TFG, TFIP11, TFPI, TFPT, TFR2, TFRC, TG, TGDS, TGFA, TGFB1, TGFB1I1, TGFB2, TGFB3, TGFBI, TGFBR1, TGFBR2, TGFBR3, TGFBRAP1, TGIF1, TGIF2LY, TGM2, TGM3, TGM4,
TGM5, TGM6, TGOLN2, TGS1, THADA, THAP10, THAP11, THAP12, THAP2, THAP4, THAP5, THAP7, THAP9, THBS1, THBS2, THBS3, THBS4, THEM4, THEM6, THEMIS2, THG1L, THNSL1, THNSL2, THOC1, THOC2,
THOC3, THOC5, THOC6, THOC7, THOP1, THRA, THRAP3, THRB, THRSP, THSD1, THSD4, THSD7A, THSD7B, THUMPD1, THUMPD2, THUMPD3, THY1, THYN1, TIA1, TIAL1, TIAM1, TIAM2, TICAM1, TICAM2, TIFA,
TIGAR, TIGD1, TIGD2, TIGD3, TIGD4, TIGD6, TIGD7, TIMCC, TIMD4, TIMELESS, TIMM10, TIMM10B, TIMM13, TIMM17A, TIMM17B, TIMM21, TIMM23B, TIMM29, TIMM44, TIMM50, TIMM8A, TIMM8B, TIMM9, TIMMDC1, TIMP1,
TIMP2, TIMP3, TIMP4, TINAG, TINAGL1, TIPARP, TIPE3, TIPIN, TIPRL, TIRAP, TJAP1, TJP1, TJP2, TJP3, TK1, TK2, TKFC, TKT, TLCD1, TLCD2, TLCD4, TLDC2, TLE1, TLE2, TLE3,
TLE4, TLE5, TLK1, TLK2, TLN1, TLN2, TLR2, TLR3, TLR4, TLR5, TLR7, TLR8, TLR9, TLX2, TLX3, TM2D1, TM2D2, TM2D3, TM4SF4, TM4SF5, TM6SF1, TM7SF2, TM7SF3, TM9SF1, TM9SF2,
TM9SF3, TM9SF4, TMA16, TMA7, TMBIM1, TMBIM6, TMC1, TMC2, TMC3, TMC5, TMC6, TMC7, TMC8, TMCC1, TMCC2, TMCC3, TMCO1, TMCO4, TMCO6, TMED1, TMED10, TMED2, TMED3, TMED4, TMED5,
TMED6, TMED8, TMED9, TMEFF2, TMEM100, TMEM106C, TMEM107, TMEM108, TMEM109, TMEM11, TMEM114, TMEM115, TMEM116, TMEM119, TMEM120B, TMEM121, TMEM123, TMEM126A, TMEM126B, TMEM127, TMEM128, TMEM130, TMEM131, TMEM131L, TMEM132A,
TMEM132B, TMEM132C, TMEM132E-DT, TMEM134, TMEM138, TMEM139, TMEM140, TMEM141, TMEM143, TMEM144, TMEM14C, TMEM150A, TMEM151A, TMEM151B, TMEM154, TMEM156, TMEM160, TMEM161A, TMEM163, TMEM164, TMEM165, TMEM168, TMEM17, TMEM170B, TMEM171,
TMEM175, TMEM176A, TMEM176B, TMEM177, TMEM179B, TMEM18, TMEM181, TMEM182, TMEM184B, TMEM184C, TMEM186, TMEM190, TMEM192, TMEM196, TMEM200A, TMEM200C, TMEM201, TMEM202, TMEM204, TMEM205, TMEM207, TMEM208, TMEM209, TMEM214, TMEM215,
TMEM218, TMEM219, TMEM221, TMEM222, TMEM223, TMEM225, TMEM229A, TMEM229B, TMEM230, TMEM231, TMEM232, TMEM233, TMEM234, TMEM237, TMEM244, TMEM245, TMEM248, TMEM25, TMEM252, TMEM253, TMEM254, TMEM255A, TMEM256, TMEM258, TMEM259,
TMEM26, TMEM260, TMEM263, TMEM266, TMEM268, TMEM33, TMEM35A, TMEM35B, TMEM37, TMEM38A, TMEM38B, TMEM39A, TMEM39B, TMEM41A, TMEM41B, TMEM42, TMEM43, TMEM44, TMEM45A, TMEM45B, TMEM47, TMEM50B, TMEM51, TMEM51-AS2, TMEM52B,
TMEM53, TMEM59L, TMEM60, TMEM61, TMEM62, TMEM63A, TMEM63B, TMEM63C, TMEM64, TMEM65, TMEM67, TMEM68, TMEM69, TMEM70, TMEM71, TMEM72, TMEM74, TMEM74B, TMEM78, TMEM86A, TMEM87A, TMEM87B, TMEM88, TMEM8B, TMEM9,
TMEM94, TMEM98, TMEM9B, TMF1, TMIE, TMIGD1, TMIGD2, TMLHE, TMOD1, TMOD2, TMOD3, TMOD4, TMPO, TMPPE, TMPRSS11B, TMPRSS11D, TMPRSS11F, TMPRSS12, TMPRSS13, TMPRSS2, TMPRSS3, TMPRSS4, TMPRSS5, TMPRSS7, TMSB10,
TMSB4X, TMT1A, TMT1B, TMTC1, TMTC2, TMTC3, TMTC4, TMUB1, TMUB2, TMX1, TMX2, TMX3, TMX4, TNC, TNFAIP1, TNFAIP2, TNFAIP3, TNFAIP6, TNFAIP8, TNFRSF10A, TNFRSF10B, TNFRSF10C, TNFRSF11A, TNFRSF11B, TNFRSF12A,
TNFRSF13B, TNFRSF13C, TNFRSF14, TNFRSF17, TNFRSF18, TNFRSF19, TNFRSF1A, TNFRSF1B, TNFRSF21, TNFRSF6B, TNFRSF8, TNFRSF9, TNFSF10, TNFSF11, TNFSF12, TNFSF13B, TNFSF14, TNFSF15, TNFSF18, TNFSF4, TNFSF9, TNIK, TNIP1, TNIP2, TNIP3,
TNK1, TNK2, TNKS, TNMD, TNN, TNNC2, TNNI1, TNNI2, TNNI3, TNNI3K, TNPO1, TNPO2, TNPO3, TNR, TNRC18, TNRC6A, TNRC6C, TNS1, TNS2, TNS3, TNS4, TNXB, TOB1, TOB2, TOE1,
TOGARAM1, TOGARAM2, TOLLIP, TOM1, TOM1L1, TOM1L2, TOMM20, TOMM20L, TOMM22, TOMM34, TOMM40, TOMM40L, TOMM5, TOMM6, TOMM7, TOMM70, TOP1, TOP1MT, TOP2A, TOP2B, TOP6BL, TOPAZ1, TOPBP1, TOPORS, TOR1A,
TOR1AIP1, TOR1AIP2, TOR1B, TOR3A, TOR4A, TOX, TOX3, TOX4, TP53, TP53AIP1, TP53BP1, TP53BP2, TP53I11, TP53I13, TP53I3, TP53INP1, TP53INP2, TP53RK, TP63, TP73, TPBG, TPCN1, TPCN2, TPD52, TPD52L1,
TPD52L2, TPD52L3, TPGS2, TPH1, TPH2, TPI1, TPK1, TPM1, TPM2, TPM3, TPM4, TPMT, TPP1, TPP2, TPPP, TPPP2, TPPP3, TPR, TPRA1, TPRG1, TPRG1L, TPRKB, TPRN, TPRX1, TPSAB1,
TPSD1, TPSG1, TPST1, TPST2, TPT1, TPX2, TRA2A, TRA2B, TRABD, TRABD2A, TRADD, TRAF1, TRAF2, TRAF3, TRAF3IP2, TRAF3IP3, TRAF4, TRAF5, TRAF6, TRAF7, TRAFD1, TRAIP, TRAK1, TRAK2, TRAM1,
TRAM1L1, TRAM2, TRANK1, TRAP1, TRAPPC1, TRAPPC10, TRAPPC11, TRAPPC12, TRAPPC13, TRAPPC14, TRAPPC2, TRAPPC2L, TRAPPC3, TRAPPC4, TRAPPC5, TRAPPC6A, TRAPPC6B, TRAPPC8, TRAPPC9, TRARG1, TRDMT1, TRDN, TREM1, TREM2, TREML2,
TREML4, TRERF1, TREX1, TRH, TRIAP1, TRIB2, TRIB3, TRIM11, TRIM13, TRIM14, TRIM17, TRIM2, TRIM21, TRIM22, TRIM23, TRIM24, TRIM25, TRIM26, TRIM28, TRIM29, TRIM3, TRIM32, TRIM33, TRIM35, TRIM36,
TRIM37, TRIM38, TRIM4, TRIM41, TRIM42, TRIM43, TRIM44, TRIM47, TRIM49C, TRIM5, TRIM50, TRIM51, TRIM52, TRIM54, TRIM55, TRIM56, TRIM58, TRIM59, TRIM60, TRIM61, TRIM64C, TRIM65, TRIM66, TRIM67, TRIM68,
TRIM69, TRIM7, TRIM71, TRIM73, TRIM74, TRIM8, TRIML1, TRIML2, TRIO, TRIOBP, TRIP10, TRIP11, TRIP12, TRIP4, TRIP6, TRIQK, TRIR, TRIT1, TRMO, TRMT1, TRMT10A, TRMT10C, TRMT11, TRMT112, TRMT13,
TRMT1L, TRMT2A, TRMT2B, TRMT5, TRMT6, TRMT61A, TRMT61B, TRMT9B, TRMU, TRNAU1AP, TRNT1, TRO, TROAP, TRPA1, TRPC1, TRPC3, TRPC4AP, TRPC5, TRPC6, TRPC7, TRPM1, TRPM2, TRPM3, TRPM4, TRPM5,
TRPM6, TRPM7, TRPM8, TRPT1, TRPV2, TRRAP, TRUB1, TRUB2, TSACC, TSBP1, TSC1, TSC2, TSC22D1, TSC22D2, TSC22D4, TSEN15, TSEN2, TSEN34, TSEN54, TSFM, TSG101, TSGA10, TSHR, TSHZ1, TSHZ2,
TSHZ3, TSKS, TSKU, TSLIG2, TSLIG3A, TSLIG3B, TSLIG3C, TSN, TSNAX, TSNAXIP1, TSPAN1, TSPAN12, TSPAN13, TSPAN14, TSPAN15, TSPAN16, TSPAN18, TSPAN19, TSPAN2, TSPAN3, TSPAN31, TSPAN32, TSPAN4, TSPAN6, TSPAN7,
TSPAN8, TSPAN9, TSPEAR, TSPO, TSPOAP1, TSPYL1, TSPYL2, TSPYL4, TSPYL6, TSR1, TSR2, TSR3, TSSC4, TSSK3, TST, TSTD1, TSTD2, TTBK2, TTC1, TTC12, TTC13, TTC14, TTC16, TTC17, TTC19,
TTC21B, TTC22, TTC23, TTC23L, TTC24, TTC27, TTC3, TTC31, TTC32, TTC33, TTC38, TTC39A, TTC39B, TTC39C, TTC4, TTC5, TTC7A, TTC7B, TTC9B, TTC9C, TTF1, TTF2, TTI1, TTI2, TTK,
TTLL1, TTLL10, TTLL11, TTLL12, TTLL13, TTLL2, TTLL4, TTLL5, TTLL6, TTLL7, TTLL8, TTLL9, TTN, TTPAL, TTR, TTYH3, TUBA1A, TUBA1B, TUBA1C, TUBA3C, TUBA3D, TUBA3E, TUBA4A, TUBA8, TUBAL3,
TUBB, TUBB1, TUBB2A, TUBB2B, TUBB3, TUBB4A, TUBB4B, TUBB6, TUBB8, TUBD1, TUBE1, TUBG1, TUBG2, TUBGCP2, TUBGCP3, TUBGCP4, TUBGCP5, TUBGCP6, TUFM, TUFT1, TULP2, TULP3, TULP4, TUSC1, TUSC2,
TUSC3, TUT4, TUT7, TVP23A, TWF1, TWF2, TWSG1, TXLNA, TXLNB, TXLNG, TXN, TXN2, TXNDC11, TXNDC12, TXNDC15, TXNDC16, TXNDC17, TXNDC2, TXNDC5, TXNDC8, TXNDC9, TXNIP, TXNL1, TXNL4A, TXNRD1,
TXNRD2, TXNRD3, TYK2, TYMP, TYMS, TYMSOS, TYROBP, TYRP1, TYSND1, TYW1, TYW2, TYW3, TYW5, U2AF1, U2AF1L4, U2AF2, U2SURP, UACA, UAP1, UAP1L1, UBA1, UBA2, UBA3, UBA5, UBA52,
UBA6, UBA7, UBAC1, UBAC2, UBALD1, UBALD2, UBAP1, UBAP2, UBAP2L, UBASH3A, UBASH3B, UBB, UBC, UBE2A, UBE2B, UBE2C, UBE2D1, UBE2D2, UBE2D3, UBE2D4, UBE2E1, UBE2E2, UBE2E3, UBE2F, UBE2G1,
UBE2H, UBE2I, UBE2J1, UBE2J2, UBE2K, UBE2L3, UBE2L6, UBE2M, UBE2N, UBE2NL, UBE2O, UBE2QL1, UBE2R2, UBE2S, UBE2T, UBE2U, UBE2V1, UBE2V2, UBE2W, UBE2Z, UBE3A, UBE3B, UBE3C, UBE3D, UBE4A,
UBE4B, UBFD1, UBL3, UBL4A, UBL4B, UBL5, UBL7, UBLCP1, UBN2, UBOX5, UBP1, UBQLN1, UBQLN2, UBQLN4, UBQLNL, UBR1, UBR2, UBR3, UBR4, UBR5, UBR7, UBTD2, UBTF, UBXN1, UBXN10,
UBXN11, UBXN2B, UBXN4, UBXN6, UBXN7, UCHL1, UCHL3, UCHL5, UCK1, UCKL1, UCMA, UCN, UCN3, UCP1, UCP2, UCP3, UEVLD, UFC1, UFD1, UFL1, UFM1, UFSP1, UFSP2, UGCG, UGDH,
UGGT1, UGGT2, UGP2, UGT1A4, UGT1A7, UGT2A1, UGT2A3, UGT2B10, UGT2B11, UGT2B15, UGT2B17, UGT2B28, UGT2B4, UGT2B7, UGT3A2, UGT8, UHRF2, UIMC1, ULBP1, ULBP3, ULK2, ULK3, ULK4, UMODL1-AS1, UMPS,
UNC119, UNC119B, UNC13A, UNC13B, UNC13C, UNC13D, UNC45A, UNC50, UNC5B, UNC5C, UNC5CL, UNC5D, UNC93A, UNC93B1, UNG, UNK, UPF1, UPF2, UPF3A, UPF3B, UPK1B, UPK3A, UPK3B, UPRT, UQCC1,
UQCC2, UQCC3, UQCC4, UQCC5, UQCC6, UQCR10, UQCRB, UQCRC1, UQCRC2, UQCRFS1, UQCRH, UQCRQ, URB1, URB2, URGCP, URI1, URM1, UROC1, UROD, UROS, USB1, USE1, USF1, USF2, USF3,
USH1C, USH1G, USHBP1, USO1, USP10, USP11, USP12, USP13, USP14, USP15, USP16, USP17L10, USP17L13, USP17L15, USP17L18, USP17L2, USP17L20, USP17L21, USP19, USP2, USP20, USP21, USP22, USP24, USP25,
USP26, USP28, USP29, USP30, USP31, USP32, USP33, USP34, USP35, USP36, USP37, USP38, USP39, USP4, USP40, USP42, USP43, USP44, USP45, USP46, USP47, USP48, USP49, USP5, USP50,
USP53, USP54, USP6, USP6NL, USP7, USP8, USP9X, USP9Y, USPL1, UST, UTP11, UTP14A, UTP14C, UTP18, UTP20, UTP23, UTP25, UTP3, UTP4, UTP6, UTRN, UTS2, UTS2B, UTY, UVSSA,
UXT, VAC14, VAMP1, VAMP2, VAMP3, VAMP4, VAMP5, VAMP7, VAMP8, VANGL1, VAPA, VAPB, VARS1, VASH2, VASN, VASP, VAT1, VAT1L, VAV1, VAV2, VAV3, VAX1, VBP1, VCAM1, VCAN,
VCF1, VCF2, VCL, VCP, VCPIP1, VCPKMT, VCX2, VDAC1, VDAC2, VDAC3, VEGFA, VEGFB, VEGFD, VENTX, VEPH1, VEZF1, VEZT, VGLL3, VGLL4, VIL1, VILL, VIM, VIP, VIPAS39, VIPR1,
VIRMA, VIT, VKORC1, VKORC1L1, VLDLR, VMA12, VMA21, VMA22, VMO1, VMP1, VNN1, VNN2, VNN3P, VPREB1, VPS13A, VPS13C, VPS13D, VPS16, VPS18, VPS25, VPS26A, VPS26B, VPS26C, VPS28, VPS29,
VPS33A, VPS33B, VPS35, VPS35L, VPS36, VPS37A, VPS37B, VPS37C, VPS37D, VPS39, VPS41, VPS45, VPS4A, VPS4B, VPS50, VPS51, VPS52, VPS53, VPS54, VPS8, VPS9D1, VRK1, VRK2, VRK3, VRTN,
VSIG1, VSIG10, VSIG2, VSIG4, VSIG8, VSIR, VSTM1, VSTM2A, VSTM2L, VSTM4, VSTM5, VSX2, VTA1, VTCN1, VTI1A, VTI1B, VWA1, VWA2, VWA3A, VWA5A, VWA5B1, VWA5B2, VWA8, VWC2, VWC2L,
VWCE, VWDE, VWF, VXN, WAC, WAPL, WARS1, WARS2, WAS, WASF1, WASF2, WASF3, WASH4P, WASHC2A, WASHC3, WASHC4, WASHC5, WASL, WBP1, WBP11, WBP1L, WBP2, WBP2NL, WBP4, WDCP,
WDFY1, WDFY3, WDFY4, WDHD1, WDPCP, WDR1, WDR11, WDR12, WDR13, WDR17, WDR18, WDR19, WDR20, WDR24, WDR25, WDR26, WDR27, WDR3, WDR31, WDR33, WDR35, WDR36, WDR37, WDR4, WDR41,
WDR43, WDR44, WDR45B, WDR46, WDR47, WDR48, WDR49, WDR5, WDR53, WDR54, WDR55, WDR59, WDR5B, WDR6, WDR62, WDR64, WDR7, WDR70, WDR72, WDR73, WDR75, WDR76, WDR77, WDR81, WDR82,
WDR83, WDR86, WDR87, WDR88, WDR89, WDR90, WDR91, WDR93, WDR97, WDSUB1, WDTC1, WEE2, WFDC1, WFDC2, WFDC3, WFDC5, WFDC8, WFDC9, WFIKKN1, WFIKKN2, WFS1, WHAMM, WHRN, WIF1, WIPF1,
WIPF2, WIPF3, WIPI1, WIPI2, WIZ, WNK1, WNK2, WNK3, WNK4, WNT10A, WNT11, WNT16, WNT2, WNT2B, WNT3A, WNT4, WNT7A, WNT7B, WNT8A, WNT8B, WNT9A, WNT9B, WRAP53, WRAP73, WRN,
WRNIP1, WSB1, WSB2, WSCD1, WSCD2, WTAP, WWC1, WWC2, WWC3, WWOX, WWP1, WWP2, WWTR1, XAB2, XAF1, XAGE2, XAGE3, XAGE5, XBP1, XCL1, XCL2, XDH, XG, XIAP, XIRP1,
XIRP2, XK, XKR3, XKR4, XKR6, XKRX, XPA, XPC, XPNPEP1, XPNPEP2, XPNPEP3, XPO1, XPO4, XPO5, XPO6, XPO7, XPOT, XRCC1, XRCC2, XRCC4, XRCC5, XRCC6, XRN1, XRN2, XTBD1,
XYLB, XYLT1, YA011, YAE1, YAF2, YAP1, YARS1, YARS2, YBEY, YBX1, YBX2, YBX3, YEATS2, YES1, YG018, YI025, YI029, YIF1A, YIF1B, YIPF2, YIPF3, YIPF4, YIPF6, YIPF7, YJU2,
YJU2B, YK004, YK019, YKT6, YLPM1, YO026, YOD1, YP010, YP021, YPEL1, YPEL2, YPEL3, YPEL4, YPEL5, YQ037, YS003, YS045, YT011, YTHDC1, YTHDC2, YTHDF1, YTHDF2, YWHAB, YWHAE, YWHAG,
YWHAH, YWHAQ, YWHAZ, YY1, YY1AP1, YY2, ZAP70, ZAR1L, ZBBX, ZBED10P, ZBED11, ZBED2, ZBED3, ZBED4, ZBED5, ZBED8, ZBED8L, ZBTB1, ZBTB10, ZBTB11, ZBTB14, ZBTB16, ZBTB17, ZBTB2, ZBTB21,
ZBTB24, ZBTB25, ZBTB26, ZBTB3, ZBTB33, ZBTB34, ZBTB35, ZBTB37, ZBTB39, ZBTB4, ZBTB40, ZBTB41, ZBTB42, ZBTB44, ZBTB45, ZBTB46, ZBTB48, ZBTB49, ZBTB5, ZBTB6, ZBTB7A, ZBTB7B, ZBTB7C, ZBTB8A, ZC2HC1A,
ZC2HC1C, ZC3H10, ZC3H11A, ZC3H11D, ZC3H12A, ZC3H12B, ZC3H12D, ZC3H13, ZC3H14, ZC3H15, ZC3H18, ZC3H3, ZC3H4, ZC3H6, ZC3H7A, ZC3H7B, ZC3H8, ZC3HAV1, ZC3HAV1L, ZC3HC1, ZC4H2, ZCCHC10, ZCCHC2, ZCCHC24, ZCCHC3,
ZCCHC4, ZCCHC7, ZCCHC8, ZCCHC9, ZCRB1, ZCWPW1, ZCWPW2, ZDBF2, ZDHHC1, ZDHHC11, ZDHHC11B, ZDHHC12, ZDHHC13, ZDHHC14, ZDHHC15, ZDHHC17, ZDHHC18, ZDHHC2, ZDHHC20, ZDHHC23, ZDHHC24, ZDHHC3, ZDHHC4, ZDHHC5, ZDHHC7,
ZDHHC8, ZDHHC9, ZEB1, ZER1, ZFAND1, ZFAND2A, ZFAND2B, ZFAND3, ZFAND5, ZFAND6, ZFC3H1, ZFHX2, ZFHX3, ZFHX4, ZFP1, ZFP14, ZFP2, ZFP28, ZFP3, ZFP30, ZFP36, ZFP36L1, ZFP36L2, ZFP41, ZFP42,
ZFP62, ZFP64, ZFP69B, ZFP90, ZFPL1, ZFPM1, ZFPM2, ZFR, ZFR2, ZFTRAF1, ZFX, ZFY, ZFYVE1, ZFYVE16, ZFYVE19, ZFYVE21, ZFYVE26, ZFYVE27, ZFYVE28, ZFYVE9, ZG16, ZGLP1, ZGPAT, ZHX2, ZHX3,
ZIC3, ZIC4, ZIK1, ZIM3, ZKSCAN1, ZKSCAN2, ZKSCAN3, ZKSCAN4, ZKSCAN5, ZKSCAN7, ZKSCAN8, ZMAT2, ZMAT5, ZMIZ1, ZMIZ2, ZMPSTE24, ZMYM2, ZMYM3, ZMYM4, ZMYM5, ZMYND10, ZMYND11, ZMYND19, ZMYND8, ZNF100,
ZNF101, ZNF106, ZNF107, ZNF114, ZNF117, ZNF12, ZNF121, ZNF124, ZNF132, ZNF133, ZNF134, ZNF135, ZNF138, ZNF14, ZNF140, ZNF141, ZNF142, ZNF146, ZNF148, ZNF155, ZNF157, ZNF16, ZNF160, ZNF165, ZNF169,
ZNF174, ZNF175, ZNF177, ZNF18, ZNF180, ZNF181, ZNF184, ZNF185, ZNF189, ZNF19, ZNF195, ZNF197, ZNF2, ZNF20, ZNF200, ZNF207, ZNF208, ZNF211, ZNF213, ZNF214, ZNF215, ZNF217, ZNF219, ZNF22, ZNF221,
ZNF222, ZNF226, ZNF227, ZNF229, ZNF23, ZNF232, ZNF233, ZNF235, ZNF236, ZNF24, ZNF248, ZNF25, ZNF250, ZNF251, ZNF254, ZNF256, ZNF257, ZNF263, ZNF266, ZNF267, ZNF268, ZNF273, ZNF274, ZNF275, ZNF276,
ZNF277, ZNF28, ZNF280A, ZNF280C, ZNF280D, ZNF281, ZNF282, ZNF284, ZNF287, ZNF296, ZNF3, ZNF30, ZNF300, ZNF304, ZNF311, ZNF317, ZNF318, ZNF319, ZNF320, ZNF322, ZNF324, ZNF326, ZNF329, ZNF331, ZNF333,
ZNF334, ZNF33A, ZNF33B, ZNF34, ZNF341, ZNF343, ZNF345, ZNF346, ZNF347, ZNF35, ZNF354A, ZNF354B, ZNF354C, ZNF358, ZNF362, ZNF365, ZNF366, ZNF367, ZNF37A, ZNF382, ZNF383, ZNF384, ZNF385D, ZNF391, ZNF394,
ZNF395, ZNF397, ZNF407, ZNF408, ZNF410, ZNF414, ZNF415, ZNF417, ZNF418, ZNF419, ZNF420, ZNF426, ZNF428, ZNF429, ZNF43, ZNF430, ZNF431, ZNF436, ZNF438, ZNF439, ZNF44, ZNF440, ZNF443, ZNF444, ZNF445,
ZNF446, ZNF449, ZNF45, ZNF451, ZNF454, ZNF460, ZNF461, ZNF462, ZNF467, ZNF468, ZNF469, ZNF470, ZNF471, ZNF473, ZNF474, ZNF479, ZNF48, ZNF480, ZNF483, ZNF484, ZNF485, ZNF487, ZNF488, ZNF490, ZNF492,
ZNF493, ZNF496, ZNF497, ZNF500, ZNF501, ZNF502, ZNF503, ZNF506, ZNF507, ZNF510, ZNF511, ZNF512, ZNF512B, ZNF513, ZNF514, ZNF516, ZNF518B, ZNF519, ZNF521, ZNF524, ZNF525, ZNF526, ZNF527, ZNF528, ZNF529,
ZNF530, ZNF532, ZNF534, ZNF536, ZNF540, ZNF541, ZNF543, ZNF544, ZNF546, ZNF547, ZNF548, ZNF549, ZNF550, ZNF552, ZNF554, ZNF555, ZNF557, ZNF559, ZNF560, ZNF561, ZNF562, ZNF563, ZNF565, ZNF566, ZNF567,
ZNF568, ZNF569, ZNF570, ZNF571, ZNF572, ZNF573, ZNF574, ZNF575, ZNF576, ZNF577, ZNF579, ZNF580, ZNF581, ZNF582, ZNF583, ZNF584, ZNF585A, ZNF585B, ZNF587, ZNF589, ZNF592, ZNF593, ZNF596, ZNF597, ZNF598,
ZNF599, ZNF600, ZNF606, ZNF607, ZNF608, ZNF609, ZNF610, ZNF611, ZNF613, ZNF614, ZNF615, ZNF616, ZNF618, ZNF619, ZNF620, ZNF622, ZNF623, ZNF624, ZNF626, ZNF627, ZNF628, ZNF629, ZNF638, ZNF639, ZNF641,
ZNF644, ZNF646, ZNF648, ZNF649, ZNF653, ZNF654, ZNF655, ZNF658, ZNF66, ZNF660, ZNF662, ZNF665, ZNF667, ZNF668, ZNF669, ZNF670, ZNF671, ZNF672, ZNF674, ZNF675, ZNF676, ZNF677, ZNF678, ZNF680, ZNF681,
ZNF682, ZNF683, ZNF687, ZNF688, ZNF689, ZNF69, ZNF691, ZNF695, ZNF696, ZNF697, ZNF7, ZNF70, ZNF700, ZNF701, ZNF703, ZNF704, ZNF706, ZNF707, ZNF708, ZNF709, ZNF709P, ZNF71, ZNF710, ZNF711, ZNF713,
ZNF714, ZNF716, ZNF717, ZNF721, ZNF724, ZNF726, ZNF729, ZNF730, ZNF732, ZNF736, ZNF738, ZNF74, ZNF740, ZNF746, ZNF747, ZNF749, ZNF750, ZNF75A, ZNF75D, ZNF76, ZNF763, ZNF764, ZNF765, ZNF766, ZNF768,
ZNF77, ZNF770, ZNF771, ZNF773, ZNF774, ZNF776, ZNF777, ZNF778, ZNF780A, ZNF780B, ZNF781, ZNF782, ZNF784, ZNF786, ZNF787, ZNF788P, ZNF789, ZNF79, ZNF790, ZNF791, ZNF792, ZNF793, ZNF799, ZNF8, ZNF80,
ZNF800, ZNF804A, ZNF804B, ZNF805, ZNF808, ZNF81, ZNF812P, ZNF813, ZNF814, ZNF816, ZNF821, ZNF827, ZNF83, ZNF830, ZNF831, ZNF835, ZNF836, ZNF837, ZNF839, ZNF84, ZNF841, ZNF844, ZNF845, ZNF846, ZNF85,
ZNF852, ZNF860, ZNF875, ZNF879, ZNF880, ZNF891, ZNF90, ZNF91, ZNF92, ZNF93, ZNF98, ZNFX1, ZNG1A, ZNG1B, ZNG1E, ZNG1F, ZNHIT1, ZNHIT3, ZNHIT6, ZNRD2, ZNRF1, ZNRF3, ZP1, ZP2, ZP3,
ZP4, ZPBP2, ZPR1, ZRANB1, ZRANB2, ZRANB3, ZRSR2, ZRSR2P1, ZSCAN12, ZSCAN16, ZSCAN2, ZSCAN20, ZSCAN21, ZSCAN22, ZSCAN23, ZSCAN25, ZSCAN29, ZSCAN30, ZSCAN31, ZSCAN32, ZSCAN4, ZSCAN5A, ZSCAN5B, ZSCAN5C, ZSCAN9,
ZSWIM1, ZSWIM2, ZSWIM4, ZSWIM5, ZSWIM6, ZSWIM7, ZSWIM8, ZUP1, ZW10, ZWILCH, ZWINT, ZXDA, ZXDB, ZYG11A, ZYG11B, ZYX, ZZEF1
